GO term: protein K63-linked ubiquitination
Species: Bos taurus
Database: Gene Ontology annotations
Description: A protein ubiquitination process in which a polymer of ubiquitin, formed by linkages between lysine residues at position 63 of the ubiquitin monomers, is added to a protein. K63-linked ubiquitination does not target the substrate protein for degradation, but is involved in several pathways, notably as a signal to promote error-free DNA postreplication repair.
Identifier: GO:0070534
Synonyms: protein K63-linked polyubiquitination
Parent terms: is a protein polyubiquitination
Aspect: biological process
Evidence codes: IBA biological aspect of ancestor; IEA electronic annotation; ISS sequence or structural similarity

Genes annotated directly (9):
- AKTIP (AKT interacting protein): involved in, IBA
- KCMF1 (potassium channel modulatory factor 1): involved in, IEA; ISS
- PRPF19 (pre-mRNA processing factor 19): involved in, ISS; IEA
- RNF186 (ring finger protein 186): involved in, IEA; ISS; IBA
- TRAF6 (TNF receptor associated factor 6): involved in, ISS; IEA
- UBE2E3 (ubiquitin conjugating enzyme E2 E3): involved in, ISS; IBA
- UBE2N (ubiquitin conjugating enzyme E2 N): involved in, ISS; IBA
- UBE2V1 (ubiquitin conjugating enzyme E2 V1): involved in, ISS; IBA
- UBE2V2 (ubiquitin conjugating enzyme E2 V2): involved in, IBA

Genes annotated directly: involved in, IEA (21):
ARIH2, CBLB, HLTF, MARCHF5, MUL1, PELI2, RNF152, RNF167, RNF39, SKP2, TRAF2, TRAF3IP2, TRIM3, TRIM32, TRIM65, TRIM69, TRIM8, UBE2D4, UBE2O, WWP2, ZFP91

Genes annotated directly: involved in, ISS (9):
- RNF168 (ring finger protein 168)
- RNF8 (ring finger protein 8)
- TRIM21 (tripartite motif containing 21)
- UBE2S (ubiquitin conjugating enzyme E2 S)
- TRIM56 (tripartite motif containing 56)
- FBXW7 (F-box and WD repeat domain containing 7)
- UBE2B (ubiquitin conjugating enzyme E2 B)
- UBE2T (ubiquitin conjugating enzyme E2 T)
- RNF126 (ring finger protein 126)
